Gene set: TM31 (part 2 of 2)
Species: Homo sapiens
Database: Harmonizome dataset CCLE Cell Line Gene CNV Profiles
Description: A immortal human brain-derived cell line cell that has the characteristics: Human cell line derived from astrocytoma developed in a patient with NF-1 (neurofibromatosis type 1) (Cell Line Ontology, CLO_0050635)
Set type: cell line
Association: gene-cell line associations by copy number variation of gene across cell lines
Measurement: copy number variation by microarray

High copy number, continued:
APLNR, SRD5A3, PAX6-AS1, OR10W1, GLYATL2, GALNTL6, SSRP1, CNOT12, TCF12, GLYAT, LNX1, WNK3, CNTF, DAGLA, OR5M9, OR5M3, ZFP91, ZFP91-CNTF, MYZAP, OR1S1, OR1S2, MYRF-AS1, TMEM165, OR10Q1, DNAJC5B,
CLOCK, ABHD17B, GCOM1, RRS1, RRS1-DT, MPPED2, C2CD4B, ADHFE1, TIMM10, TRPM7, MIR124-2, MIR124-2HG, RIMS1, SLC22A10, SPPL2A, MIR610, USP8, FAM135A, MYRF, KIF18A, SDHAF4, OR8U3, LINC00926, C9orf85, LIPC,
OR4C45, MTFMT, RASL12, SLC51B, MIR5100, OR9G4, TRIM55, CTNND1, RAB3IL1, IGDCC4, QSER1, RFLNB, PRG3, MGC15885, OR4A47, PARP16, LPXN, FADS2, MIR1908, OGFRL1, ATOSA, BMS1, LOC100506804, COX7A2, CDC50A,
SLC22A9, ELP4, ZFAND5, SLC43A3, RNU6-35P, LRRC55, LRATD2, SFMBT1, TRPM3, MED19, TMX2, ZDHHC5, UBE2L6, VPS13C, SMTNL1, TRIM51G, SNORD16, RPL4, SNORD18A, SNORD18C, SNORD18B, MYO6, OR8J1, BDNF, CLP1,
SERPING1, TMEM258, FEN1, MIR611, C8orf44, VCPIP1, OR8K1, FADS1, VXN

Low copy number (1509):
SIDT1, UPK1B, MIR5186, IGSF10, PDHA2, NFKBIZ, LINC00488, INTS12, NAA50, CD200R1, GFM1, HERC5, HERC6, LINC01205, MIR15B, ZNF80, AADACP1, HCLS1, DRD3, USF3, TRIM59, MIR3919, PYURF, TAGLN3, RMP64,
TIGD2, NECTIN3-AS1, SHOX2, NMD3, KPNA4, B4GALT4, ZMYND11, IL12A, MIR16-2, ARL14, RABL3, NAP1L5, ZBED2, ARGFX, ZPLD1, RARRES1, POPDC2, MSRB3, QTRT2, SMC4, LXN, CCDC80, OTOL1, NDUFB4, SPTSSB,
DIP2C-AS1, IFT80, GPRIN3, FAM13A-AS1, PPP3CA-DT, CFAP91, GTPBP8, DPPA2, DPPA4, MIR567, COX17, B3GALNT1, MIR198, SLC9C1, MIR4446, MBNL1-AS1, LRRC58, AADACL2, MIR5699, SPICE1, BTLA, C3orf52, CD200, CD200R1L, SLC66A1LP,
SCARNA7, ATP6V1A, PIGY, WEE2, TAS2R4, TAS2R5, TAS2R3, P2RY1, NXPE3, C3orf80, NR1I2, NPNT, SSBP1, CFAP44-AS1, SLC35A5, GCSAM, DENND11, WEE2-AS1, TEX55, TMPRSS7, C3orf85, LOC152225, GSK3B, LINC00636, LINC00635,
HHLA2, IFT57, CD47, BBX, RETNLB, CCDC54, CIP2A, TRAT1, CXXC4, DZIP3, SPP1, DMP1, KLHL8, HSD17B11, NUDT9, HSP90AB3P, ZDHHC23, CCDC191, BDH2, SLC9B2, GAP43, MIR568, TIGIT, IGSF11-AS1, IGSF11,
BMPR1B, IFNA14, AGK, LINC00689, ESYT2, NFKB1, SNCA-AS1, MMRN1, MIR4796, PLCXD2, NCAPG2, GIMD1, AIMP1, DKK2, LOC100506746, C4orf36, GRAMD1C, DSPP, NECTIN3, PKD2, CBLB, ALCAM, FGF1, HERC3, SUCNR1,
STXBP5L, SLC39A8, MIR4440, GPR156, HGD, LINC00882, CD96, SMARCAD1, GSTCD, PHLDB2, ABHD10, GTF2E1, MFSD1, IBSP, HSD17B13, SPARCL1, SLC9B1, ZBTB20-AS1, TMEM14EP, C9orf153, IFNA22P, DIP2C, SNCA, SH3RF1, CBR4,
PCCB, ZFAT, FSTL1, ARHGEF38-IT1, PPM1K, SLC10A6, MEPE, LAMB4, SLC1A1, PAPSS1, PPP3CA, BANK1, CD80, TMEM39A, ATOH1, TIMMDC1, SPOCK1, POGLUT1, MYH15, ADPRH, MIR5705, PDLIM5, MYT1, DYNC2I1, POLQ,
CFAP44, MORC1, RSRC1, TUBB8, LMO1, MIR4474, MIR3134, MIR491, AADAC, MKLN1, FAM238C, TBCK, LINC-PINT, ATG3, TET2, PLA1A, VIPR2, ZNF582, CPNE7, MBNL1, IQCJ, ARHGAP31, IFNA5, KLHL9, SEC22A,
IFNA6, IFNA2, IFNA13, DNAH8, FAM13A, MIR548J, SCHIP1, HSF2BP, ARHGEF38, PPM1L, AFF1, ALX4, CLSTN1, GUCA1C, BOC, FCGBP, IFNA8, IFNA1, HCK, IFNA4, MIR4480, MIR31, NUDT5, SEC61A2, IFNE,
DHTKD1, COMMD7, CCM2L, FBXO40, XKR7, NEK1, UPF2, MAPRE1, TM9SF4, POFUT1, PLAGL2, TSPYL3, TUSC1, IFNA21, HACD4, HPGDS, IQCJ-SCHIP1, MC3R, NFS1, ROMO1, PDRG1, TTLL9, RPL13, RBM39, HSP90AB2P,
RAB28, CAMK1D, BPIFB2, BPIFB1, BPIFA1, BPIFA4P, BPIFA2, BPIFB6, BPIFB3, C20orf203, C20orf173, SUMO1P1, ZNF217, IFNB1, IFNW1, CDC123, PTPN13, RBM12, PROSER2-AS1, TPST2, CIMIP1, GCNT7, RTF2, FAM209B, FAM209A,
AURKA, CASS4, CSTF1, MIMS2, PFKFB3, ECHDC3, ASXL1, KIF3B, NORAD, DNMT3B, SPAG4, CPNE1, ERGIC3, LOC149950, CEP250, GDF5, SACK1C, PFDN4, TFAP2C, LOC100506422, PCMTD2, PPP4R1L, ZEB1-AS1, SPO11, MTRNR2L3,
SNTA1, CDK5RAP1, ZNF341, PXMP4, SALL4, ZFP64, CBLN4, ZBP1, PTCHD3P1, LYZL1, LINC00837, MTPAP, CHMP4B, PROSER2, USP6NL, SCAND1, LINC00710, SFTA1P, CELF2-AS2, BPIFA3, SUN5, BPIFB4, HELZ2, NCOA7, RGS19,
TCEA2, LKAAEAR1, SOX18, C20orf204, MIR941-3, MIR941-2, MIR941-1, MIR941-4, MIR647, MIR1914, PRPF6, UCKL1, ZNF512B, SAMD10, UCKL1-AS1, TPD52L2, ABHD16B, MMP24, EIF6, WAC-AS1, RBM38, ARHGAP12, MASTL, ACBD5, LRRC37A6P,
KIF5B, UQCC1, LYZL2, MAP3K8, C20orf144, NECAB3, E2F1, ACTL10, PRKCQ-AS1, MIR4532, PMEPA1, PCK1, PRKCQ, BAMBI, JCAD, EIF2S2, RALY, MIR4755, ASIP, CTCFL, AHCY, NPBWR2, CEBPB, SPATA2, OPRL1,
TRERNA1, FNDC11, PTK6, SRMS, RAB18, PEDS1-UBE2V1, PEDS1, UBE2V1, MIR3194, STMN3, PPDPF, PHF20, TP53INP2, MAP1LC3A, MIR4325, MIR644A, DYNLRB1, NCOA6, PIGU, DPM1, KCNG1, MOCS3, MIR645, AAR2, BCAS4,
RIPOR3, EPB41L1, PARD6B, CNBD2, GNAS, MIR296, MIR298, GNAS-AS1, FAM238B, FAM238A, PPA2, TNFRSF6B, HMGB3P1, PROCR, ACSS2, EDEM2, TRPC4AP, MYH7B, MIR499A, MIR499B, GSS, WAC, ZGPAT, LIME1, SLC2A4RG,
RAE1, YME1L1, PALLD, ODAD2, BMP7, NPEPL1, STX16-NPEPL1, STX16, RAB22A, PDSS1, CCDC7, CBFA2T2, LSAMP, SUV39H2, COMMD3, SPAG6, LOC100499489, LOC100130992, EBLN1, COMMD3-BMI1, BMI1, LOC100506384, ITIH2, KIN, ATP5F1C,
RNF114, RPP38, RPP38-DT, ACBD7, OLAH, PPIAP30, DCLRE1C, ARL5B, MEIG1, NELFCD, EEF1A2, ITCH, GPR158-AS1, NEBL-AS1, ADNP, MIR1915, MIR1915HG, SKIDA1, NEBL, DNAJC5, SNORD12C, SNORD12B, ZFAS1, SNORD12, NOL4L,
C10orf67, PTF1A, OTUD1, PRKCI, ARFRP1, SAMD7, LRRC34, LOC100128164, SEC62, MYNN, ACTRT3, EPC1, DOK5, CYP24A1, CDNF, MKX, OPTN, PTCHD3, PRPF18, APCDD1L, MIR4675, MIR604, MIR938, SLC9A8, DMRTA1,
RTEL1-TNFRSF6B, RTEL1, LOC283070, CALML5, UCN3, CALML3, TUBAL3, COL20A1, NET1, MIR4326, ARFGAP1, MIR124-3, FLJ16779, CHRNA4, THNSL1, NKAIN4, BIRC7, MIR3196, YTHDF1, MINDY3, PPP1R3D, FAM217B, LOC399715, ST8SIA6-AS1, HACD1,
SYCP2, DNAJC1, ZEB1, ITIH5, TAF3, GATA3-AS1, NMT2, ARFGEF2, EDN3, ANKRD26, CTSZ, ATP5F1E, ZNF831, KCNQ2, C1QL3, MIR214, DNM3OS, MIR3120, MIR199A2, PIGC, APBB1IP, VAMP4, MYOC, METTL13, MIR4533,
HDAC4, MIR4758, GPR160, FER1L4, ZNFX1, KCNB1, LRRC31, TERC, MIR1265, RBBP8NL, RPS21, CABLES2, GAD2, ANKRD16, IL15RA, CLDN11, LINC00029, LINC01056, MCM10, SELE, HSPA14, MIR1257, PHYH, ST8SIA6, UCMA,
BEND7, SEPHS1, VAPB, PHC3, OGFR, MRGBP, LINC00494, RANBP3L, CAPSL, IL7R, SKP2, MIR580, LMBRD2, AKR1C8, ENKUR, MIR646HG, CDH26, RAB5IF, MYL9, SFMBT2, SLA2, TGIF2-RAB5IF, TGIF2, TRDMT1, SLC39A12-AS1,
DDX27, FAM171A1, MIR603, MYO3A, SLMO2-ATP5E, PRELID3B, TUBB1, GATA3, CSE1L, B4GALT5, MIR133A2, SLCO4A1-AS1, SLCO4A1, COL9A3, DPH3P1, TCFL5, FASLG, SUCO, C1orf105, TOP1P1, FMO2, FMO6P, GORAB, METTL18, MLLT10,
PSMA7, HRH3, ADRM1, LAMA5, SKIL, MSRB2, NSUN6, LRRIQ4, BHLHE23, RGS4, RGS5, FBH1, GDI2, TASOR2, DSN1, MIR557, IFI16, AIM2, ATP9A, MIR3155B, MIR3155A, CFAP126, SDHC, MPZ, NADK2,
GDNF, VIM, PRRX1, AKR1C1, MIR1295A, MIR1295B, FMO3, GID8, SLC17A9, FIRRM, SCYL3, PRRC2C, ABI1, LSM14B, MTG2, SELL, LINC01239, CREG1, PRTFDC1, MIR4654, C1orf226, SPATA46, UHMK1, MIR556, HSD17B7,
FCRLB, DUSP12, NUF2, RPL31P11, FCRLA, SLC7A14, MPC2, TIPRL, ANKRD36BP1, SFT2D2, ABCG2, RBM17, LOC100505918, XCL2, XCL1, APCDD1L-DT, NDRG3, AKR1C2, OR10J1, CADM3-AS1, ACKR1, CADM3, OR10J3, LINC01133, DUSP23,
CRP, CFAP45, VSIG8, LINC00659, CCDC190, FCER1G, TOMM40L, MIR5187, APOA2, ADAMTS4, NDUFS2, NR1I3, PCP4L1, NIT1, KLHDC9, B4GALT3, PFDN2, UFC1, ARHGAP30, USF1, NECTIN4, DEDD, USP21, PPOX, TSTD1,
UGT3A2, MIR569, SLC2A2, KCNK15, CCN5, CACNG1, MIR1-1, CRMA, EIF5A2, MIR3646, TTPAL, LOC100505795, LOC440700, SNAI1, DLGAP4, PREX1, STAU1, SLC19A2, CCDC181, BLZF1, LINC00705, CDKN2A-AS1, MANCR, DIDO1, PITRM1-AS1,
MAEL, POGK, ILDR2, TADA1, PTPN1, ARHGAP24, FMO4, FMO1, ZBTB20, LINC01142, NCOA3, LOC100131496, LINC01260, OSBPL2, PKIG, SERINC3, PTGIS, OLFML2B, SH2D1B, TSHZ2, ADCY10, GPR149, RCSD1, PSMD12, NUP155,
TBX19, CASQ1, DCAF8, SUMO1P3, PEA15, ATP1A2, KCNJ10, PIGM, NHLH1, OR10J5, APCS, FCRL6, IGSF9, TAGLN2, GATA5, OSER1-DT, ITLN2, ITLN1, LY9, SLAMF7, RPL22L1, F11R, ARHGAP21, NOL11, SNORA38B,
C17orf58, FITM2, GDAP1L1, R3HDML, KPNA2, CACNG4, LMX1A, TMCO1, NFATC2, LINC00707, NCSTN, F5, TTC33, PTGER4, RPL37, LOC100506548, SNORD72, OSER1, EGFLAM-AS4, FMO9P, MIR1-1HG, AKR1E2, NTMT2, MIR3119-1, MIR3119-2,
STYXL2, GPA33, TUSC7, SLC1A3, MIR3616, PRKAR1A, DPT, SS18L1, ZMYND8, GHSR, ATP1B1, MTCL2, UAP1, AKR1C4, GPR161, LINC00626, ANXA2R, LOC100132356, CAMTA1, LOC646719, SLAMF6, CD84, PAIP1, IGSF8, KCNJ9,
PEX19, LOC153684, RIMS4, FCER1A, SNHG28, SLAMF8, TMEM212, MROH2B, ATF6, HELZ, SPEF2, BPTF, RICTOR, CD247, SELENOP, SLC2A10, TP53RK, FAM78B, MIR921, LOC440461, ECT2, MIR3650, COPA, MIR635, WIPI1,
LIFR, DAB2, POU2F1, TTI1, AMZ2, NCEH1, TNFSF10, LOC100287792, PITRM1, HMGCS1, CCL28, TMEM267, NIM1K, IL2RA, LOC648987, C5orf34, TLDC2, SLAMF1, SLC35H1, ZNF334, ZNF663P, OCSTAMP, ELMO2, MKRN7P, CDH22,
SLC12A5, NCOA5, CD40, HOXD4, HOXD1, HOXD3, MIR10B, HAGLR, GOLIM4, ABCA9, MIR4524B, MIR4524A, ABCA8, ABCA10, NNT, UGT3A1, RCOR3, ITGA8, ADIG, VEPH1, CCDC152, OSMR, MAPK10, RIMOC1, FBXO4,
LYPD2, SLURP1, THEM6, JPH2, PRKAA1, ZNF696, MAFA, CYP11B1, ZFP41, GLI4, LY6E, CYP11B2, LY6S-AS1, LY6E-DT, LY6H, SNORA71C, SNORA71B, SNORA71A, SNORA71E, SNORA60, SNHG17, SNHG11, SNORA71D, RPRD1B, RALGAPB,
KLF6, LINC00700, SAMHD1, SULF2, CPLANE1, TGM2, BPI, EGFLAM, ADA, HNF4A, MROH8, MIR551B, LINC01116, MIR1246, VSTM2L, LINC00489, ABCA5, WDR70, LOC63930, GHR, MPZL1, MIR1258, ZBTB35, WFDC12, WFDC5,
KCNS1, VANGL2, YWHAB, STK4, PI3, SEMG2, WFDC9, WFDC10A, WFDC11, WFDC6, SPINT3, EPPIN, EPPIN-WFDC6, WFDC10B, WFDC13, HNRNPA3, SLPI, RBPJL, SYS1, SDC4, TP53TG5, MTX2, HOXD8, HOXD9, HOXD-AS2,
HOXD12, HOXD10, HOXD11, MLLT3, ABCA6, UBE2C, TNNC2, FKBP7, RXRG, ALDH9A1, FYB1, KIAA1755, L3MBTL1, SRSF6, MYBL2, CCDC3, AKR1C6P, SELP, ARC, PFKP, CARD6, ADARB2-AS1, LINC00200, GML, IDI1,
PSCA, LOC100288181, LY6K, IDI2-AS1, IDI2, GTPBP4, LARP4B, TOP1MT, DNM3, GSDMD, NAPRT, MROH6, SLC16A6, RPN2, MANBAL, GHRH, NNAT, BLCAP, CTNNBL1, ARMC3, CWC22, MAP2K6, ANKRD36, DCAF6, SLC13A3,
HSPA6, SACK1D, STK4-DT, PABPC1L, SEMG1, SLAMF9, PLTP, CTSA, PCIF1, SNX21, MMP9, PPP1R16B, LINC00674, MRPS30, OXCT1, WFDC2, PIGT, MIR3128, NFE2L2, MATN4, EVX2, HOXD13, FCGR2A, IFT70A, PJVK,
IFT70B, TTN-AS1, RBM45, AKR1C3, SLC32A1, ACTR5, ADGRB1, SCRN3, CIRSR, SP9, LINC01305, IFT52, GTSF1L, SLC6A18, TOX2, PDK1, RHPN1, RHPN1-AS1, FOCAD, NIPBL, SLC39A12, SRC, MLF1, NUP35, UBE2E3,
DDR2, NEUROD1, DNAJC10, FRZB, TIGD5, CNPY2, IL23A, PAN2, APOF, STAT2, SLITRK3, PLD1, TNIK, DHX35, TOMM34, ZSWIM1, SPATA25, NEURL2, WFDC3, DNTTIP1, ZSWIM3, MTRR, ACOT8, FASTKD3, ZNF335,
CDKN2A, LNPK, SLC25A19, LRRC52, SLC6A19, PLEKHA3, AGPS, PRKRA, MGST3, C9, UBE2QL1, MED10, NOS1AP, SPATA16, LINC01018, PBX1, RAPGEF4-AS1, METTL8, SLC25A12, DLX2, DYNC1I2, CDCA7, ZFAT-AS1, LBP, DCAF17,
ARSG, PA2G4, RAB5B, SUOX, MIR4437, FGF10, EEF1D, LOC339568, ZC3H10, RPL41, GGA3, MRPS7, LOC100287042, MIF4GD, ESYT1, MYL6, MYL6B, RNF41, PYCR3, PLCXD3, CHRNA1, WIPF1, COQ10A, CS, NABP2,
SLC39A5, DBNDD2, CFAP90, CD244, PMEL, CDK2, DGKA, LINC02145, PYM1, TSEN54, CASKIN2, TMEM94, MIR3678, LLGL2, LOC400794, MIR4457, CLPTM1L, LOC100130691, PDE11A, CELF2, ARHGAP40, STAM, SRD5A1, TENT4A, BATF3,
GPR155, OLA1, TTN, GORASP2, RBL1, NTSR1, EMILIN3, LPIN3, PTER, ERBB3, MIR30D, MIR30B, KIFAP3, RPS26, GAD1, ELAVL2, IKZF4, MMP19, MIR3186, ATF2, MIR933, ATP5MC3, NUP85, SUMO2, SLC6A3,
SMARCC2, CHN1, ANKRD52, SYS1-DBNDD2, ZSWIM2, LRRC77P, PDCD10, MIR561, MAP3K20-AS1, BCHE, MIR4278, PTPN7, GPR37L1, ARL8A, MIR4635, MAFB, MIR636, JMJD6, METTL23, SRSF2, GARIN4, ATF3, ST6GALNAC1, MOB4, SP3,
MARS2, ST6GALNAC2, RFTN2, NSUN2, MROH9, JRK, DLX1, SI, WDR37, LINC00051, FAM107B, PLCG1, MIR4740, C2orf66, GTF3C3, LOC100130452, LINC01124, SP5, PHACTR3, DNAJC14, TMEM198B, ORMDL2, SARNP, GDF11, CD63,
RDH5, ITGA7, BLOC1S1, BLOC1S1-RDH5, TMT1B, AVPR1A, LINC01020, DYRK2, SDHAP3, ITPRID2, TFPI, NCKAP1, SERPINI2, ZBBX, SERPINI1, MAP3K20, NT5C, ARMC7, FAAP100, GULP1, CDR2L, HID1, OTOP2, USH1G, GRB2,
KCTD2, FDXR, GRIN2C, LOC442132, LOC100506688, NKD2, FLVCR1-DT, SLC12A7, PIP4K2A, MSTN, NSL1, TATDN3, RHBDF2, PRPSAP1, UBALD2, KCNJ2-AS1, ICAM2, CAND1, HSPD1, HSPE1-MOB4, HSPE1, COQ10B, SF3B1, SNORD1A, SNORD1B,
SNORD1C, SNHG16, IRX1, PRR29, ORMDL1, PMS1, SLC8A1-AS1, METAP1D, LOC286094, HCN1, ZHX3, ASNSD1, SLC40A1, ITGA6, TOP1, CCDC150, TMEM105, LINC00482, NAT9, MIR3615, NHERF1, CD300LF, NEK2, EXOC3-AS1, BAHCC1,
ITGA4, HIBCH, SYNGR2, TK1, AFMID, SPHK1, AANAT, IL40, BIRC5, TMEM235, SMIM5, RECQL5, SOCS3, DUSP19, SNORD104, SNORA50C, PPP1R1C, ZC3H3, FOXJ1, ANGEL2, VASH2, KCNH6, ACE, FLVCR1, CD48,
PACC1, SNORA16B, PPP2R5A, FBF1, WDR49, C6, FAM171B, FTSJ3, PSMC5, TCAM1P, GH1, SMARCD2, PURPL, OR6C75, OR6C65, OR6C76, OR6C2, OR2AP1, CFAP210, PHOSPHO2, OR6C70, OR6C68, PPIG, OR6C4, JPT1,
MIR196A2, HOXC13-AS, HOTAIR, HOXC11, HOXC10, HOXC13, HOXC12, SLC16A5, KLHL23, SSB, METTL5, ACTG1, FSCN2, INPP1, ATP5PD, MRPL58, OTOP3, FADS6, CALCOCO1, BRINP3, PRDM9, SLC38A12, MXRA7, KCNJ16, GPR158,
AKAP19, DIRC1, CYB561, TRIM47, MIR3606, MIR1245A, MIR1245B, UBR3, COL3A1, PRCD, CYGB, KCNJ2, LINC01019, SGK2, MIR3122, DTL, LLPH, MIR3129, COL5A2, LINC01465, MIRLET7I, MON2, HAT1, ERLN, CYBRD1,
RPSAP52, HELB, SLC30A1, GGT7, FAM20A, FLJ45079, RAB37, ZNF804A, ANKAR, SLC9A3-OT1, CHMP6, EXOC3, BAIAP2-DT, MRPL36, UBE2O, TMC6, TMC8, LOC728613, H3-3B, CERKL, ENGASE, TNRC6C, MIR4456, SLC9A3, RNF157-AS1,
RNF157, DCAF7, CERS6-AS1, SPC25, DHRS9, TRIM65, MRPL38, MILR1, TACO1
